GO term: nucleobase-containing compound kinase activity
Species: Mus musculus
Database: Gene Ontology annotations
Description: Catalysis of the transfer of a phosphate group, usually from ATP or GTP, to a nucleobase, nucleoside, nucleotide or polynucleotide substrate.
Identifier: GO:0019205
Parent terms: is a kinase activity
Child terms with annotated genes: nucleoside diphosphate kinase activity (16); deoxynucleoside kinase activity (5); nucleoside kinase activity (5); nucleoside triphosphate adenylate kinase activity (2); deoxynucleoside phosphate kinase activity, ATP as phosphate donor (8); nucleoside monophosphate kinase activity (15); nucleoside phosphotransferase activity (1); polynucleotide 5'-hydroxyl-kinase activity (4)
Aspect: molecular function
Evidence codes: IEA electronic annotation; ISO sequence orthology

Genes annotated directly (1):
- Ak2 (adenylate kinase 2): contributes to, ISO | enables, IEA

Genes annotated directly: enables, IEA (9):
- Ak1 (adenylate kinase 1)
- Ak3 (adenylate kinase 3)
- Ak4 (adenylate kinase 4)
- Ak5 (adenylate kinase 5)
- Ak7 (adenylate kinase 7)
- Ak8 (adenylate kinase 8)
- Ak9 (adenylate kinase 9)
- Cmpk1 (cytidine/uridine monophosphate kinase 1)
- Gm17949 (predicted gene, 17949)

Further genes annotated to more specific terms (27):
- Adk (adenosine kinase)
- Ak6 (adenylate kinase 6)
- Clp1 (CLP1, cleavage and polyadenylation factor I subunit)
- Cmpk2 (cytidine/uridine monophosphate kinase 2)
- Dck (deoxycytidine kinase)
- Dguok (deoxyguanosine kinase)
- Dtymk (deoxythymidylate kinase)
- Guk1 (guanylate kinase 1)
- N4bp2 (NEDD4 binding protein 2)
- Nme1 (NME/NM23 nucleoside diphosphate kinase 1)
- Nme2 (NME/NM23 nucleoside diphosphate kinase 2)
- Nme3 (NME/NM23 nucleoside diphosphate kinase 3)
- Nme4 (NME/NM23 nucleoside diphosphate kinase 4)
- Nme6 (NME/NM23 nucleoside diphosphate kinase 6)
- Nme7 (NME/NM23 family member 7)
- Nme9 (NME/NM23 family member 9)
- Nol9 (nucleolar protein 9)
- Nt5c2 (5'-nucleotidase, cytosolic II)
- Pals1 (protein associated with LIN7 1, MAGUK family member)
- Pals2 (protein associated with LIN7 2, MAGUK family member)
- Pck1 (phosphoenolpyruvate carboxykinase 1, cytosolic)
- Pnkp (polynucleotide kinase 3'- phosphatase)
- Tk1 (thymidine kinase 1)
- Tk2 (thymidine kinase 2, mitochondrial)
- Uck1 (uridine-cytidine kinase 1)
- Uck2 (uridine-cytidine kinase 2)
- Uckl1 (uridine-cytidine kinase 1-like 1)
